Organism: Aspergillus nidulans FGSC A4
Source: Gene Ontology annotations
Aspect: cellular component
Evidence codes: IBA biological aspect of ancestor; IEA electronic annotation

Genes annotated directly (7):
- ANIA_10719: part of, IBA; IEA
- ANIA_10963 (Sm-like protein LSM2): part of, IBA
- ANIA_00767 (putative small nuclear ribonucleoprotein (LSM7)): part of, IBA; IEA
- LSM4: part of, IBA; IEA
- LSM3: part of, IEA
- ANIA_10574: part of, IEA
- LSM5: part of, IBA

GO term: U6 snRNP
A ribonucleoprotein complex that contains small nuclear RNA U6, the Lsm2-8 heptameric ring complex, as well as several proteins that are unique to the U6 snRNP, most of which remain associated with the U6 snRNA both while the U6 snRNP is free or assembled into the U4/U6 snRNP or into a series of spliceosomal complexes.
Identifier: GO:0005688
Synonyms: snRNP U6
Parent terms: is a spliceosomal snRNP complex
